Organism: Homo sapiens
Source: Harmonizome
SNP-phenotype associations curated by ClinVar users from various sources

ANKH (Craniometaphyseal dysplasia, autosomal dominant)
POLR2F, RET (Hirschsprung disease 1)
PGAP3 (Hyperphosphatasia with mental retardation syndrome 4)
THRB (Thyroid hormone resistance, generalized, autosomal recessive)
ALX4 (Frontonasal dysplasia 2)
LEP (Obesity, severe, due to leptin deficiency)
OPN1MW (CONE DYSTROPHY 5, X-LINKED)
NCF1 (Chronic granulomatous disease, autosomal recessive cytochrome b-positive, type 1)
ARX (X-linked lissencephaly 2)
RIPK4 (Popliteal pterygium syndrome lethal type)
POMT2 (Congenital muscular dystrophy-dystroglycanopathy with brain and eye anomalies, type A2)
ACAN (Spondyloepiphyseal dysplasia, kimberley type)
ZBTB24 (Immunodeficiency-centromeric instability-facial anomalies syndrome 2)
SOX9 (Acampomelic campomelic dysplasia; An osteochondrodysplasia that has_material_basis_in a mutation in chromosome 17 which results_in bowing in the located_in tibia or located_in femur. (Human Disease Ontology, DOID_0050463))
ATP2A2 (Darier disease, acral hemorrhagic type)
SERPING1 (Hereditary C1 esterase inhibitor deficiency - dysfunctional factor)
USP9X (Mental retardation, X-linked 99)
COL1A1, COL5A1 (Ehlers-Danlos syndrome, type 1)
DSE (Ehlers-Danlos syndrome, musculocontractural type 2)
NKX2-5 (Atrial septal defect 7 with or without atrioventricular conduction defects)
MSH2 (Lynch syndrome:Lynch syndrome:Lynch syndrome)
ZFPM2 (Double outlet right ventricle; OMIM mapping confirmed by DO. [SN]. (Human Disease Ontology, DOID_6406))
GDF5 (Grebe syndrome)
AR, MSR1, MXI1 (Malignant tumor of prostate)
LDB3 (Dilated cardiomyopathy 1C)
RET (MEN2 phenotype: Unknown:Multiple endocrine neoplasia, type 2a)
TWIST1 (Saethre-Chotzen syndrome with eyelid anomalies)
TTC8 (Bardet-Biedl syndrome 8)
ACAD8 (Deficiency of isobutyryl-CoA dehydrogenase)
FLNB (Boomerang dysplasia; OMIM mapping confirmed by DO. [SN]. (Human Disease Ontology, DOID_0050680))

Collection: ClinVar Gene-Phenotype Associations
